positive regulation of telomere maintenance in response to DNA damage
Rattus norvegicus, Gene Ontology annotations

Any process that activates or increases the frequency, rate or extent of telomere maintenance in response to DNA damage.

Identifier: GO:1904507
Synonyms: positive regulation of DNA damage response, telomere maintenance; up regulation of DNA damage response, telomere maintenance; up regulation of telomere maintenance in response to DNA damage; up-regulation of DNA damage response, telomere maintenance; up-regulation of telomere maintenance in response to DNA damage; upregulation of DNA damage response, telomere maintenance
Parent terms: is a positive regulation of telomere maintenance; is a positive regulation of response to stimulus; is a regulation of telomere maintenance in response to DNA damage
Regulates: positively regulates telomere maintenance in response to DNA damage
Aspect: biological process
Evidence codes: IEA electronic annotation; ISO sequence orthology

Genes annotated directly: involved in, IEA; ISO (5):
- Ruvbl2 (RuvB-like AAA ATPase 2)
- Ino80 (INO80 complex ATPase subunit)
- Nfrkb (nuclear factor related to kappa B binding protein)
- Ino80d (INO80 complex subunit D)
- Ino80c (INO80 complex subunit C)

Genes annotated directly: involved in, ISO (9):
Actl6a, Actr5, Actr8, Ino80b, Mcrs1, Ruvbl1, Tfpt, Uchl5, Yy1
